# Cul3-RING ubiquitin ligase complex

Organism: Mus musculus
Source: Gene Ontology annotations
Aspect: cellular component
Evidence codes: IBA biological aspect of ancestor; IDA direct assay; IEA electronic annotation; ISO sequence orthology; ISS sequence or structural similarity

A ubiquitin ligase complex in which a cullin from the Cul3 subfamily and a RING domain protein form the catalytic core; substrate specificity is conferred by a BTB-domain-containing protein.

Genes annotated directly (26):
- Klhl22 (kelch-like 22): part of, IEA; ISS; IBA; ISO
- Klhl2 (kelch-like 2, Mayven): part of, IDA PMID:21549840; IBA
- Kctd17 (potassium channel tetramerisation domain containing 17): part of, IBA; ISO
- Spopl (speckle-type BTB/POZ protein-like): part of, ISS; IEA; ISO
- Kbtbd13 (kelch repeat and BTB (POZ) domain containing 13): part of, IEA; ISO
- Spop (speckle-type BTB/POZ protein): part of, ISS; ISO
- Klhl41 (kelch-like 41): part of, IBA; IEA; ISO
- Depdc5 (DEP domain containing 5): colocalizes with, ISS; ISO
- Klhl7 (kelch-like 7): part of, IEA; ISS; IBA; ISO
- Rbx1 (ring-box 1): part of, ISS; IEA; ISO
- Zswim8 (zinc finger SWIM-type containing 8): part of, ISS; ISO
- Glmn (glomulin, FKBP associated protein): part of, ISO; IEA
- Katna1 (katanin p60 (ATPase-containing) subunit A1): part of, ISS
- Pdcd6 (programmed cell death 6): part of, ISS; IEA
- Kctd10 (potassium channel tetramerisation domain containing 10): part of, ISS; IBA
- Arih1 (ariadne RBR E3 ubiquitin protein ligase 1): colocalizes with, ISS; IEA; ISO
- Klhl15 (kelch-like 15): colocalizes with, ISS; IEA; ISO | part of, IEA; IBA
- Kbtbd7 (kelch repeat and BTB (POZ) domain containing 7): part of, IBA; ISO
- Kbtbd6 (kelch repeat and BTB (POZ) domain containing 6): part of, IBA; ISO
- Klhl25 (kelch-like 25): part of, IDA PMID:34491895; IBA; IEA; ISO
- Keap1 (kelch-like ECH-associated protein 1): part of, IDA PMID:15282312; IDA PMID:15367669; ISS; IBA; 2 more
- Rhobtb2 (Rho-related BTB domain containing 2): part of, IEA; ISO
- Kbtbd2 (kelch repeat and BTB (POZ) domain containing 2): part of, IBA; IEA; ISO
- Armc5 (armadillo repeat containing 5): part of, ISS; IEA; ISO
- Pef1 (penta-EF hand domain containing 1): part of, ISS; IEA
- Klhl40 (kelch-like 40): part of, IDA PMID:24361185; IBA

Genes annotated directly: part of, ISS; IBA; IEA; ISO (16):
- Cul3 (cullin 3)
- Enc1 (ectodermal-neural cortex 1)
- Gan (giant axonal neuropathy)
- Kbtbd8 (kelch repeat and BTB (POZ) domain containing 8)
- Kctd13 (potassium channel tetramerisation domain containing 13)
- Klhl12 (kelch-like 12)
- Klhl13 (kelch-like 13)
- Klhl20 (kelch-like 20)
- Klhl21 (kelch-like 21)
- Klhl24 (kelch-like 24)
- Klhl3 (kelch-like 3)
- Klhl42 (kelch-like 42)
- Klhl8 (kelch-like 8)
- Klhl9 (kelch-like 9)
- Lztr1 (leucine-zipper-like transcriptional regulator, 1)
- Tnfaip1 (tumor necrosis factor, alpha-induced protein 1 (endothelial))

Genes annotated directly: part of, IBA (25):
Ccin Elob Elobl Ipp Ivns1abp Kbtbd12 Kbtbd3 Kctd2 Kctd5 Klhl1 Klhl10 Klhl11 Klhl17 Klhl18 Klhl23 Klhl26 Klhl28 Klhl29 Klhl30 Klhl32 Klhl35 Klhl36 Klhl38 Klhl4 Klhl6

Genes annotated directly: part of, ISO (8):
- Tdpoz4 (TD and POZ domain containing 4)
- Tdpoz5 (TD and POZ domain containing 5)
- Spopfm2 (speckle-type BTB/POZ protein family member 2)
- Tdpoz8 (TD and POZ domain containing 8)
- Tdpoz2 (TD and POZ domain containing 2)
- Tdpoz3 (TD and POZ domain containing 3)
- Spopfm3 (speckle-type BTB/POZ protein family member 3)
- Tdpoz1 (TD and POZ domain containing 1)

Identifier: GO:0031463
Synonyms: BC3B complex; BCR3 complex; CDL3 complex; CRL3 complex; cullin-RING ligase 3
Parent terms: is a cullin-RING ubiquitin ligase complex
